GGCAGCU
Mus musculus, miEAA, miRBase Seed family mature

microRNAs (2):
mmu-miR-5623-5p mmu-miR-7242-3p
